tRNA pseudouridine synthesis
Xenopus laevis, Gene Ontology annotations

The intramolecular conversion of uridine to pseudouridine in a tRNA molecule.

Identifier: GO:0031119
Parent terms: is a pseudouridine synthesis; is a tRNA modification
Aspect: biological process
Evidence codes: IEA electronic annotation; ISS sequence or structural similarity

Genes annotated directly (3):
- pus10.S (pseudouridine synthase 10 S homeolog): acts upstream of or within, ISS; IEA
- pusl1.L (pseudouridine synthase like 1 L homeolog): acts upstream of or within, ISS
- pus1.S (pseudouridylate synthase 1 S homeolog): acts upstream of or within, IEA
